Organism: Macaca mulatta
Source: Gene Ontology annotations
Aspect: biological process
Evidence codes: IEA electronic annotation

Genes annotated directly (1):
- FOXC1 (forkhead box C1): involved in, IEA

Further genes annotated to more specific terms (15):
EDN1 NOTCH2 BASP1 NPHS1 KLF15 CD34 JAG1 PROM1 FOXJ1 MAGI2 PECAM1 NPHS2 PTPRO MYO1E EDNRA

GO term: glomerular epithelium development
The process whose specific outcome is the progression of the glomerular epithelium over time, from its formation to the mature structure. The glomerular epithelium is an epithelial tissue that covers the outer surfaces of the glomerulus. The glomerular epithelium consists of both parietal and visceral epithelium. Metanephric glomerular parietal epithelial cells are specialized epithelial cells that form tight junctions as a barrier to protein transport. A metanephric glomerular visceral epithelial cell is a specialized epithelial cell that contains 'feet' that interdigitate with the 'feet' of other glomerular epithelial cells in the metanephros.
Identifier: GO:0072010
Parent terms: is a nephron epithelium development; part of glomerulus development
Child terms with annotated genes: glomerular endothelium development (4); metanephric glomerular epithelium development (1); glomerular epithelial cell differentiation (13)
